Organism: Xenopus laevis
Source: Gene Ontology annotations
Aspect: biological process
Evidence codes: ISO sequence orthology

Genes annotated directly (1):
- fzd4.S (frizzled class receptor 4 S homeolog): acts upstream of or within, ISO PMID:11044615

GO term: locomotion involved in locomotory behavior
Self-propelled movement of a cell or organism from one location to another in a behavioral context; the aspect of locomotory behavior having to do with movement.
Identifier: GO:0031987
Synonyms: locomotion during locomotory behaviour
Parent terms: is a locomotion; part of locomotory behavior
